perinuclear region of cytoplasm
Candida parapsilosis CDC317, Gene Ontology annotations

Cytoplasm situated near, or occurring around, the nucleus.

Identifier: GO:0048471
Parent terms: is a cellular anatomical structure; part of cytoplasm
Child terms with annotated genes: perinuclear endoplasmic reticulum (8)
Aspect: cellular component
Evidence codes: IEA electronic annotation

Genes annotated directly (2):
- ACT1 (actin): located in, IEA
- TOR1 (phosphatidylinositol kinase-related protein kinase): located in, IEA

Further genes annotated to more specific terms (8):
CWH43, ERG11, CPAR2_212980, KAR2, ARE2, CHO2, CPAR2_208520, OLE1
